IGSF1 (Homo sapiens): relations recorded in MSigDB transcription factor motif sets

IGSF1 has its expression controlled by FOXO1; FOXO4; MAZ; MYB; NF1; OR5I1; PAX3; PAX4; TCF3.